# fetus (part 2 of 2)

Organism: Homo sapiens
Source: Harmonizome dataset TISSUES Text-mining Tissue Protein Expression Evidence Scores
Set type: tissue
Association: protein-tissue associations from automated text-mining of biomedical literature
Measurement: association by text-mining

An unborn or unhatched vertebrate especially after attaining the basic structural plan of its kind; specifically: a developing human from usually three months after conception to birth. (BRENDA Tissue and Enzyme Source Ontology, BTO_0000449)

Genes, continued:
ASMTL, DEFA1, TWF1, CRBN, LAMTOR2, TPP1, KLK11, TUBB4B, PLIN4, IFNA4, SLC26A7, UBE3A, PCF11, DPH5, MESP1, PPP1R16B, RSPO3, RBBP4, MGAT4A, SMARCA1, PTGER3, ASCL3, FDXR, VASP, ATM,
COL16A1, IFNL3, CRIP2, RAB34, SF1, RASIP1, IFNA8, PAWR, PFN1, PTK2, PPM1B, PRKD1, ITGB1BP1, SERPINA5, ERCC8, KCNJ15, MMP24, CD226, S1PR1, DEFB104B, EVA1A, RHOC, CENPC, TRAPPC10, ARHGAP25,
USP17L2, GAS1, TSC22D3, LRCH4, PCTP, GUCY2F, CCND3, TCIM, MED13L, MMP19, ATF3, LYPLA1, PSMC3, D2HGDH, TNFRSF11B, IFNL1, ST3GAL2, SNN, HSP90AB1, SSPN, SNTG2, CCR1, S100A4, NCR2, COL11A2,
CDK5R1, IFNL2, SLC25A13, IL1RAP, MRPL19, RASGEF1B, GOPC, PGAM1, CD93, SELENOS, CYTH2, CEPT1, MAST4, BRS3, ATP23, GAB1, GPRC5B, PDCL2, OXT, CENPA, SOX18, IFI44, DEPTOR, TMED10, EIF2AK1,
CDK1, AGPAT2, SYDE1, ETV7, RXRB, CHORDC1, IK, CHRM3, MAP4, PRDM1, PTTG1, CHURC1, GUCY1A1, IFNAR1, ACSL6, REL, ABCD1, MMAA, OLFML3, HDAC2, ETHE1, PMCH, PLA2G6, IFIT1, LGALS9,
MAFF, LAIR1, GDF2, SERF1A, SERF1B, SYK, THRB, PDE4A, CXCL5, USP7, KPNA1, RPN1, F12, TCN1, POLR1D, RENBP, TBX4, NFIX, FGF6, ELP2, IL13, MARK3, HNRNPH1, LGALS4, PLXNA1,
HOXB8, GUCY1B1, UNC5A, PPP2R2A, H4C3, H4C2, H4C1, H4C6, H4C5, H4C4, H4C12, H4C11, H4C9, H4C8, H4C15, H4C14, MTNR1B, CNDP2, GPC1, H4C13, H4C16, CHIC2, RIPK3, LYL1, LY9,
SMR3A, TLR10, IFNE, MCM2, MAPK12, ARHGAP35, SAA4, CD7, SOS1, NDRG1, GKN1, DNAJA1, BACH2, UCHL3, CPS1, AKAP12, DDX21, UROS, SRGN, CITED1, TCL1B, WEE1, ST8SIA6, MED15, KLF7,
CD70, ONECUT3, ECE2, CDKN1B, IL7R, E2F3, CLN5, DLL4, KCNJ13, MRC1, RPL7A, CREBBP, TFAP4, SPATA7, PLAAT4, AOX1, MAGED1, CCN5, STAT2, LYPD1, YWHAH, GSX1, RRM1, IRX3, CYP51A1,
VASH2, DENND2B, SC5D, PRAMEF20, TESK1, HK3, BEND3, SLC7A4, ABCD2, MGMT, CPT2, ATF1, SLC27A6, RBMS1, ENHO, NACA3P, LMNB2, MAP2K4, ADAM15, GLIS2, PDE4C, TREM1, NFE2L2, CA4, ADH6,
PDZK1, H2AC14, H2AC7, H2AC12, PAK4, H2AJ, CEACAM3, MACROH2A2, CARM1, MGAT4B, COX10, H2AC17, H2AB1, H2AB2, H2AZ2, NBPF8, CEACAM8, H2AC11, CNTN1, DDIT3, HOXD13, LPIN3, ST6GALNAC2, KLF1, SARS1,
GTF2B, H2AC8, H2AC4, ESRRA, ALKBH3, NOMO1, CAMP, CHST2, SAMD11, HAS1, FBXO17, UCA1, ADAMTS13, ALKBH8, EZH2, FUT6, ROMO1, STC1, NHERF4, MADD, EIF3M, SLC26A6, IFNA21, NPAS2, PRDM6,
HOXD9, BORA, STYK1, SSBP2, ADAMTS12, MACROH2A1, RASGEF1C, SHKBP1, OTP, MIR186, EQTN, ESM1, AHNAK, SNX13, MANBA, STAT5A, NPR2, EIF2AK4, FGFRL1, SLC30A5, ADAM17, PSIP1, ST8SIA2, BIK, PPP3CC,
HMGCL, SPHK1, ZNF85, CDSN, CCNH, THRA, BIRC2, GYS1, LRRC38, SARNP, SLC51A, PDE1B, BMP10, RBM14, TADA1, LAMP1, RRAS, CDH13, NOL9, MCRS1, ZFPL1, SNAI1, CAST, HOXA9, S100A13,
ETV1, IL5, METAP1, HNRNPA3, IRX6, RAG1, NR1I2, KIRREL1, MPL, UHRF1, DMAP1, TUBE1, PXDN, PEX1, TBX5, KHDRBS1, FOXF2, MIR146A, TP53BP1, MDM2, CEACAM6, NASP, COX5A, CLN6, NFKB1,
CEBPE, IGHV4-39, RPL34, EP400, HARS1, PLIN3, CASK, SOX13, RAG2, CXCL16, AICDA, DNAJB6, KRT1, F2RL1, FBXW2, FCER1G, CCN6, ITGA7, SRSF4, ANXA7, PRLH, HOPX, PLCB4, TSPAN17, STK25,
KIFC1, DENR, NPC2, ECM1, CRK, FZD5, BNIP3, PTGER1, SET, MAP4K2, KNDC1, S100A7, GLO1, EIF2AK2, NPL, DCTN2, NCOA1, SMPD3, ST6GALNAC1, PCYT1A, NUP98, CDK16, EFNA4, MMP23B, H2AZ1,
OCRL, SLC35B2, COX17, CCL20, BTNL9, ARAP2, RBM15, USP18, MIR145, ANLN, LIMS1, CDC27, MYLK, SLC19A3, GCFC2, ACSL5, MAP4K4, MAGEE1, LGR5, GP1BA, PFDN1, CSF2RA, WLS, FANCB, PNN,
TMEM245, PCSK6, KANK1, WASH7P, ESCO2, TRIM44, SYNCRIP, ATP8B1, ADA2, ZC3H12A, INPP5E, NDUFV2, WASHC1, HLX, INHBB, HOXD11, CPSF4, HMMR, PKN3, ARHGAP18, SNAP91, WASH6P, PKIA, EPS8L2, CASP2,
CD109, PTH1R, GNG11, MMP17, C1QB, CDC14B, STX2, CAVIN1, CRYBA1, F8A1, F8A2, RPTOR, DGKZ, ARHGEF2, TRADD, STRBP, PPP6C, STK11, STARD13, RPA1, IGHV3-30, TXNDC17, CRCP, YWHAZ, STOX2,
ZFYVE1, LAMA4, PWP1, ROBO1, SLC7A11, PCCB, RTN4R, CDS2, EIF6, SRSF5, SPON2, PML, CCR2, MIRLET7D, CD47, ATG5, CTSG, KLHL2, ATP11C, RNASE7, LOXL1, ABCE1, DSCAM, DFFB, PTPRE,
ZNF35, FGD5, EPM2A, SEMA3F, PGLYRP1, CCR8, CD1E, HADHB, RELB, GUCY2D, GIPR, DGKA, UMOD, PLA2G12B, PAXIP1, RAD23B, POMP, CLPB, DNAJB4, HS6ST2, ZNF185, MAPK11, DDX5, BCKDHB, PRKCA,
STX1A, KRT9, KCNU1, NCR1, HDAC7, PDZD4, NFIC, ABCA6, SLC5A6, KCNJ8, NEU3, TFCP2, CACNA1B, GABPB1, PDE3B, CNMD, HFE, TRIM45, PASK, CWC15, TMSB4X, PLXNC1, TECTB, CD151, HEY2,
SLC25A6, ANGPTL5, SERPINA2, MX2, FOSL2, NUCLEOLIN, CLMP, YBX3, MYT1L, SPRY2, HDAC5, FYB1, ZNF146, NOX1, CXCL3, PLA2G2D, CACNB3, EXTL3, HLA-DRB4, PCDH7, KIN, CHFR, TSPAN15, RNASE4, TSPAN14,
RECK, UGP2, NOTO, ATG13, ATF4, GPC4, PRDX4, PAGE1, LDB1, ZNF83, PRKDC, GIPC1, ADAM8, WTAP, PMP22, RNASET2, TNXB, GYPA, CSK, PPM1A, RIPK4, FOSL1, NAPEPLD, AMT, KCNN4,
NSG2, SLC16A1, TAL1, AFDN, CYP4Z1, PEA15, SMAD7, SLC6A14, SLC26A9, MAP3K8, RND1, PAX4, KRIT1, USP29, MAD2L2, CDKN2C, SRGAP3, TGFBRAP1, MYH8, CELF4, MT1G, NFAT5, SRD5A1, KLRB1, RRM2B,
SNX24, ROCK2, FASTKD2, CFP, EBF2, USP5, PLCL1, DYNLRB1, GBP1, KIRREL2, SEC63, HOXA11, KRT6B, ITPR1, JUNB, HECA, FAU, EBF1, GK, TP53INP1, DST, HSD17B4, ZMYND8, MIR221, SEMA4B,
KIR2DL2, LRPAP1, IL27RA, BCOR, SP100, TNNI2, BMPR1B, FLT3LG, PTGDR2, DKK2, DEFB4A, GNB1L, MIR19A, CD1A, MESP2, LPAR2, FCMR, RYK, TMSB4XP8, XCL1, HOXB3, IFIT2, MAP1LC3B2, P4HA1, CYSLTR1,
KMT2B, BAGE2, TNFRSF4, NUDT6, RFXANK, GCHFR, OR10A4, SLC25A16, DOHH, SPTBN1, CLN3, ADCY4, CPOX, C8G, SLC39A4, RCAN1, CCL4L1, PRR16, LDB2, CCS, PTOV1, EML1, SMAD6, ACKR3, SUSD6,
CTBP1, ADCY7, SPHK2, MAN1C1, HAS2, ATF6, CHI3L2, FCER1A, ADRA2B, LIMS3, HLA-DRB5, CDC42EP1, NFKB2, INPP5D, IL24, NID2, AQP7, NCKAP5, EEIG1, MESD, ACTA2, SIX6, ZC3H12C, CCR7, MFGE8,
COL19A1, C1QC, TMEM53, ADCY5, MYL1, CD24, DIABLO, CCL16, CUL1, NPTXR, SLC6A11, ZCCHC10, TARBP2, RMC1, RNASE2, ADCY1, HLA-DQB3, SFRP1, ADCY9, ADCY3, CRYBB1, CHIT1, STRC, STRCP1, ADAMTS20,
HRH1, EVPL, RAD51C, AS3MT, UBR1, E2F8, PITX3, LPIN1, BMX, ELOA, ANKH, ANTXR1, BIRC3, TNNT3, SEMA7A, IMP3, E2F5, ECM2, SGCB, DUSP4, TP63, PPP3R2, HDAC8, TWIST1, ARF3,
MYH3, DPH1, TRAF1, CCL4L2, PHYH, ZNF699, CGN, SLC39A14, PDHX, BMP8A, ESYT1, EML3, PDP1, APRT, TCF12, TSPAN33, FZD1, NDUFA5, ADCY10, ERLIN2, FER, SIVA1, ZNF444, KRT2, FXYD5,
PLCG1, WIPF2, SLC37A4, COQ7, LY96, RAP1GAP, GPC2, TUBGCP4, PPM1D, IFNA17, ADCY8, IGLV7-43, ABL2, CNTF, GADD45B, ENOX1, TNFRSF6B, PTK2B, ARHGEF15, COBL, RICTOR, RAD9B, AATF, CD164, MLN,
MIR21, LRIG1, DLL3, CLSTN1, C4A, PCSK7, SERPINF1, ZFP42, JPH3, MOCS2, CDK7, NHSL3, FANCL, IDH1, NKIRAS1, STX1B, ADCY6, CSF3, CRNN, CTTN, LST1, CA10, PNP, EPHX2, HMX1,
ALDH1A2, ABCC4, NBPF10, P2RX1, NUDT5, IRF9, PADI3, PAK1, PRPF19, OR10K2, CASQ1, RAD50, SOCS2, CASQ2, PHACTR1, STAT5B, GIMAP1, PCDH8, WRAP73, AIFM1, PUM3, CLU, TMEM43, GNAI2, SEM1,
PPP2CA, LHX2, MEIS2, FES, CTNND1, DCC, DUSP16, GRK2, CLEC3B, RARRES1, MIR93, DDA1, PHGDH, SIRT6, SPAG7, TGM2, OAT, FADD, CCR4, CTLA4, SDHA, XRCC4, AKT3, EDA2R, CFL1,
ATP2C2, TNFSF4, NCSTN, ATF2, PKN1, SLC22A1, RALB, SCYL1, CACNA1H, SLMAP, MAN1A2, FOXRED1, CDCA8, PEPD, NIN, OGT, TMTC1, EIF4E, IL2RA, BTN2A1, MGAT5, PLEKHG5, KCNG2, H1-3, KRT10,
NDUFB9, ZFP36L1, STAB1, ATP5MK, UGCG, RBMS2, TEAD1, EPHA2, ADAMTS9, ENPP7, TRIB3, NCF1C, CCR6, FARSB, KRT6A, FBLN7, KLK13, CLCN7, ZNF264, AGRN, HOXB9, ADAMTS2, TRPC1, NAAA, GRN,
IRAK1, NUF2, GRHPR, CSN3, BSN, RAC2, QSOX1, KLRK1, BPI, COG2, CELA1, SLC22A5, DYRK1A, TPM1, SNTA1, CD207, ZNF71, SEPTIN11, PROS2P, ASAH1, BMPR2, GSTT4, TFAM, ARSL, SLC31A1,
GSTT1, NCAN, STOM, EEA1, KIR3DL2, GCLM, MS4A2, CHST4, KCTD13, THRAP3, LAG3, SLC9A3, GHRHR, SSR3, SHD, CLC, IGKV1D-42, BIRC7, SLC25A18, RHEBL1, GPHRB, ITM2B, ICAM5, PDE4D, CLEC11A,
ELOB, NMBR, ADD3, CELA3B, SMARCC1, TJP3, PTPRZ1, FARS2, NCF1, USH1C, ARHGEF12, RAB30, TNXA, TFEC, MIRLET7B, ZNF580, IL6R, TNFRSF18, TIRAP, KLRC2, GDF5, EPHB2, MUL1, FGF11, TAGLN2,
MSTO1, MIP, ITGB8, TLR9, KLK3, FMO1, TMBIM4, MAPK7, CD1C, DEFA3, ITGB6, EFEMP1, ANGPTL2, ABCC5, GRAMD1B, TBX21, BCL9L, DMBT1, GJD2, PID1, RRAS2, SLC30A2, SLC2A12, AZGP1, PARD6A,
TNFSF11, MCEMP1, NR1H2, IGKC, KIR3DL1, EPX, ASAH2, B3GALNT1, PAX1, STK39, ETV2, SFTPA1, TNS1, DKKL1, EPDR1, ARRDC1, CD320, SPG7, PATE1, CLCA1, ADAT1, FBN2, HSPA1A, FYN, NEBL,
CTDSPL2, KIFBP, KLHL17, MAX, CLDN10, CCL17, CST6, AKAP10, HLA-DQB1, MPDZ, HDAC1, CCL15, GJC3, MAP1B, MAG, ABCA3, STIL, CALHM2, FCN1, EFNA2, KLK8, BCL9, YBX1, DOCK8, LXN,
OGN, CDT1, PPBP, TBX2, YAP1, NBL1, SLC29A4, CASC3, PRSS58, SARDH, SLC34A2, ADGRL4, ORMDL2, TNFSF12, GNG10, GNAZ, UBR5, LRP5, FZD4, CELF1, KIF1A, MYH11, TRAC, PI16, MMP20,
CYTH1, KIR2DL1, NDUFV1-DT, GDA, TNFSF9, RAB13, IL3RA, WBP1L, MFN1, CXCL6, PRKN, TCOF1, SHOX, PLEKHN1, GPD1L, EGFL6, MAF, SEMA3A, LGALS3BP, NSD2, KLK2, CALD1, SNRNP200, NFATC2, FCER2,
TPPP, FAM20C, TRAF3, ARSD, OCA2, SLC17A6, MXD3, FOXP2, HNRNPA2B1, LTB, PDXK, DEK, KCNJ12, SI, OSTC, ITPR3, SERTAD1, ABCD4, UPK2, SCG5, HLA-DPA1, SIKE1, MACF1, PPP5C, CCNE2,
S1PR3, TMPRSS15, CTNND2, STAT4, NOCT, PPP2CB, STIM2, ADH5, GRIN2D, GUK1, MKRN2, FARSA, FRMD6, ADAMTS8, FGF14, POU3F4, SYNRG, DHX9, CLDN8, RAX2, DPP6, PPEF1, AKAP13, TLR7, LAMA1,
XYLT2, ORMDL1, ACAT1, KRT16, IFT52, OPA1, IL9R, PPP1CB, PARVB, CENPB, KIAA0586, NCS1, COL11A1, OPTC, KDM1A, MASP2, NPW, LONP1, PRC1, TRAPPC9, KRT24, PPP3CB, TNFAIP2, GPD1, AQP4,
CCL1, SLAMF8, RELN, CHD1L, TLR5, LHX1, TRIM13, DGAT1, CCN4, IGF2BP1, ABL1, OXCT1, S1PR2, SETD2, CXCR3, PF4V1, MCAT, CD276, KRT38, SLC8A1, PPP1CC, PRODH, PAX5, GSTO1, TPSAB1,
ETV6, PLK2, AK7, DTNA, CRB3, LAMTOR5, NT5C1A, FBXO44, MUC13, PLAUR, PKP2, VEGFD, LALBA, STAC, BCL11A, PPIP5K1, MRPL58, EHF, PPP3CA, ADGRF1, FGF13, BCR, HAL, MKKS, SMARCD3,
AMPD2, HPS1, FOXG1, ACSL4, NLN, SND1, SLC25A17, IFNA13, SLC19A2, PMS1, MARVELD2, BMP6, MAP9, SCP2, YARS1, CCL18, CD48, CPA1, AGO3, TPSB2, ATP5PO, CASP5, DNASE1L3, IFT122, NKX1-1,
MLANA, MAN1A1, TRIM71, PKNOX2, CDX1, CPB2, SPSB1, MYH9, MIR184, CCL22, MYCN, GAMT, HAND2, SH2D1A, PRDM2, NDUFS3, SERP1, HDLBP, PPP4C, PLS3, FLAD1, SRPRB, GNS, MT1B, CD274,
PAX2, BPGM, STXBP1, TRAPPC2, METTL13, EEF1A1P6, ALAS2, TAF8, A2M, LIMK1, ATG4C, SIRT2, PPP1CA, MEPE, B4GALT5, RPIA, RYR1, TAB1, PLA2G12A, CEBPZ, FOXO3, CLMN, WFDC2, SHMT1, MTMR11,
MVK, ADRA1B, GPLD1, DACT2, VLDLR, LIPA, LRP6, CCNA2, XYLT1, HOXA1, MLLT3, LYPD3, IL12RB2, DCT, BTC, DAPK2, GABBR1, APP, B4GALT6, TGFA, NHERF1, PCBP1, FEN1, PRKCG, HOXC10,
SMAD4, ZNF77, SENP1, LMO2, SLC52A2, SCEL, WNT10B, SSH1, TRDN, LTC4S, RPP21, AKR7A2, HPN, APOC2, PSMD4, GRPR, BNIP1, TTC39A, TRIAP1, SRI, POLI, KLK6, CNTN6, ZFPM1, ADAT3,
GNA14, TFE3, KIF1B, RDH11, RORA, CCL3L1, KCNH5, SEMA6C, GPR162, MTCH2, PON1, ACD, CYP7A1, NUMB, LPGAT1, IRAK2, CCNG2, CYCS, SLC15A3, SERPING1, MT1H, LSS, ANGPTL3, HOXC6, PRSS3,
INPP5A, CLDN3, ZP3, AHRR, DNAJC16, EIF3A, CNP, HPSE2, KCNK2, CACNA1G, RRS1, STMN1, DDX53, FOXQ1, BTNL2, APOA2, IMPDH2, ZC3HC1, FOXJ2, CAMK2G, DHRS2, TUBG1, GNRHR2, CD160, CASP6,
CCL19, ARHGAP45, VWCE, PAFAH1B1, SCD5, TIA1, NEURL1, MORC1, OMA1, ORMDL3, CCL7, MEIS1, NRL, MFN2, MTUS1, NPEPPS, FAM50B, MOGS, IGHA2, IKZF3, RAPSN, IL21, SHC2, TAPBP, SGPP1,
HLA-DMA, CAPNS1, PRKACA, PCOLCE, ADRA1D, CABIN1, PRPF18, AURKA, VSTM1, FOXD3, RNF31, RAF1, PIGT, ITIH5, INSM2, SLC38A5, MCOLN1, KCNE5, POU1F1, ATP11A, LMX1A, LIN52, TSLP, B3GNT4, ACCS,
SHROOM2, LAMC1, RER1, AKAP5, TYK2, PRAMEF6, HABP2, CHEK1, REG3A, SRM, H6PD, VGLL3, RAB27A, PLK1, ZPBP2, MUC4, FNDC3A, CYB5R4, HLA-DRB3, UBE2Z, SHROOM1, AK6, ASPH, TNP1, ST3GAL1,
CDC42BPA, PLD1, STAG2, EPHB6, DDB1, IDE, RNF112, GIP, SIX5, THBS2, BEST4, PON2, ADRA2A, SLC2A5, RARB, DSG2, SLC45A2, ESRP1, SLC27A2, GRM1, PDCD1, ITGB5, PHB1, ATP1A4, PTPRA,
AVPR1A, IFITM2, SH3PXD2A, MAGEA10, CDC50CP, LY6G6C, IL21R, CYB561A3, CDC73, ADAMTS3, SOX1, GSDMD, PLAG1, B3GALT4, SULT1A3, MICA, NDUFS7, CEACAM5, EFNB1, SMOX, THAP2, SPMIP8, SMPD2, RAB8A, RAPGEF4,
ZSCAN1, C1orf174, C7, CYB5R1, ING4, CCDC86, GLYCAM1, ANO2, CES1, MTARC1, NTSR1, SPTLC3, GSTT2, PDIA2, BEST3, CYP2J2, CIB1, NEK1, VIL1, GPT, HBQ1, STARD3, SPATA6, TAC3, DDX11,
IGLV2-14, CCNE1, CYB5R2, DUSP1, FLOT2, TNFRSF17, PSG7, NMRK2, TMEM176A, NDN, SSC5D, CTDSP2, ADGRL2, SULT1A1, LAMP2, TARP, UHMK1, SLC1A6, GPBAR1, AGL, ZMYM3, ZBTB7B, MYO1G, MIR137, GSTT2B,
ADSL, RMDN3, GAK, BNIP3L, MATK, TRIM8, SCN1A, NKX6-1, HSD17B11, SASH1, TXNRD1, TMEM185A, MT1M, PLPPR5, LARGE1, ZNF236, COLEC12, ASPN, ARHGEF1, OGFR, TNFRSF12A, VCP, MST1R, NR1H3, FAAH,
VGLL2, CLEC4C, MTRR, AAAS, HS3ST3A1, ERAP2, STC2, ARHGAP23, NRG2, LILRA1, BCKDHA, PDIA3, ETV3, ZNF629, GRB14, HSD17B14, ZNF763, ZNF501, GFER, CPZ, MMP21, CCDC34, NBN, FUT3, FGF17,
ADAM33, CACNA1S, SLC10A7, CAPS, LILRP1, KIR2DL3, ZNF569, DPPA2, CRISPLD2, ASB8, RAB27B, TDO2, LPCAT2, ZNF324, GBP6, HSPG2, CRYBB2, SULF2, TARS2, SLAMF1, IRX1, E2F1, CLDN24, RASL11B, CAMKK2,
IGHV1-69, IL4I1, PLCB2, SKP1, RAB6A, GAS6, L2HGDH, MAB21L1, CLEC4D, RARRES2, SORBS1, CALU, IRF7, SLC35C1, AADACL3, USF2, FABP3, PODXL, HMGA1, RCOR1, KRT81, CISH, GALP, FGFBP1, ICAM4,
PPOX, RAB29, PRRX1, NMUR2, PRSS36, PRG4, KRT36, COL9A2, IGLL5, SAMHD1, ANGPTL1, FDPS, PIH1D1, CDC25A, TRPM7, DHRS4, ZNF44, ADK, ZNF284, CYTH3, JAKMIP1, PELO, B3GNT1, TK1, CRNKL1,
SERINC5, JAK3, CXCR6, S100A11, EPB42, CNOT2, NR6A1, SEPSECS, KIT, TBK1, CD8A, EPHA7, PAGE4, MUSK, TXNDC12, ORM1, PERP, GNL3, OSGEP, FUT9, ADAM30, KHK, TRPV2, HOXC4, BAK1,
GNE, EP300, OXGR1, CNTN3, PHF1, CAMKV, PIM2, HAT1, CANX, HHAT, ABRA, LYPD6, L3MBTL1, KAT2B, CTH, LINC00207, NPM1, FFAR2, A2ML1
